# CCDC17 (coiled-coil domain containing 17)

Organism: Homo sapiens
Source: ChEA3 tissue library, colon
Content: genes co-expressed with the factor in samples of this tissue

Co-expressed genes (300):
TEX29, CHRNA10, SPACDR, ZNF335, RP11-2C24.5, UCP3, ASB10, RFPL3S, FNDC7, PPP4R1L, ALLC, SPINK8, RP11-959F10.6, TMEM81, EVPLL, AC024937.2, DNAI2, RP11-174O3.1, CDKN2D, MROH3P, SLC45A2, KRTDAP, EEF1DP8, SPATA22, SLC5A10,
DNAH17, GARIN5B, YWHAQP7, TNFRSF10D, RP11-102M11.1, FABP12, MSH4, SLC25A20P1, TRPV1, CHKB-CPT1B, CD55, C20orf173, CTB-164L20.1, IL31, TNXA, SLC6A3, CH17-5A7.1, GTF2B, RGL4, CHKA, SLC22A14, SLC6A13, RP11-178C3.1, CFAP53, DCDC2B,
CFAP45, RP1-130H16.18, GNRH1, TTC21A, CCDC62, CATSPERD, HIPK4, LSMEM1, AC004985.12, RP1-13D10.2, RP11-147I3.1, AC107982.4, ADAM5, CCNB1IP1P1, ADCY10P1, GH1, TEKT3, SLC22A10, RP3-477O4.5, FAM47B, CTNNA1P1, AVIL, PRX, RPL7AP64, RHOT1P3,
SPMAP1, CFAP161, VHLL, IL17F, RYBP, FAM193B, OR2C1, DCDC2C, RP13-104F24.3, DAGLB, CPT1B, GAGE10, ZBTB11, GARIN1A, RP11-434D2.11, OPRL1, BICD1P1, CLEC18B, IFITM10, IFNA2, CTSLP1, RPSAP52, OR4D2, TMEM86B, CLEC18C,
GUCY2D, SOWAHD, AP000438.4, AC090286.2, RP11-849F2.7, DRC11L, RNF148, STX3, RP11-29H23.5, RPS27P29, ZNF700, CRYGS, POLG2, STK38, WDR49, ANKRD26P1, GNAT1, NPIPA3, BCRP3, TIGD3, HNRNPCP1, CTB-60E11.11, RAB24, WASH6P, SPAG6,
KRT18P17, TWF1P1, CLK4, USP21, DRICH1, KRT8P12, OR5BA1P, UBTFL6, AGER, KPNA7, SKP1P1, IL17B, AC109829.1, RFX1, NUP210L, ZGLP1, WASH2P, DIPK2A, TUBA3GP, RP1-13D10.3, RP11-644F5.15, PCDHA13, RLN3, RP11-113K21.3, SMG1P2,
YTHDC1, PYGM, AP000347.4, CACNA1I, RP4-635E18.9, IFNA12P, NHLRC4, RP11-29H23.6, PAPOLB, SLC10A5P1, MAP1LC3B2, RP11-1212A22.4, RP11-723O4.3, SLC7A5P1, RP11-287D1.3, TCAP, ZFTRAF1, HSF5, CTD-3105H18.4, WASHC1, SPATA31H1, TXNL4B, TGM1, FAM229A, WDR37,
VN1R11P, GPR156, AC016831.6, PLCH2, RYR1, PLA2G4B, GCH1, CLEC18A, IFNWP2, RTN3, FUT5, NADK, CYP2D7, GHC-602D8.2, ARRDC2, IL27RA, NXF1, LRP5L, DCST2, KCNJ4, CRYBA1, ENDOU, ATP6V1E1P1, CRYBB2, IL6R,
TBC1D3L, RP11-697E2.6, RP11-792A8.1, LBHD1, RP11-342M1.6, FITM1, GOLGA6A, ZNF143, MEX3C, FAM156B, TFAMP1, ULK3, IST1, RP11-1E1.2, RP11-330H6.5, XKR8, RP11-876N24.1, TTC41P, TBC1D15, MAK, RP11-552F3.12, TMEM38A, RP11-1167A19.6, ARHGEF2, PILRB,
SMG1P7, DLX2, FO538757.1, ATG16L2, RBBP6, BCL6, IP6K1, LATS2, OGA, UPK3BL1, CFAP144P1, C1DP2, PCDHAC1, AL590763.5, MUTYH, CRIPAK, RP11-1259L22.2, GSC2, NUTM2F, MICAL1, HSPD1P10, ANO9, LPAR2, TBCC, RP4-791K14.2,
RP11-430K21.2, RP11-727F15.14, RP11-125O5.2, CPLX4, THOC6, CHAD, SLC22A16, ZDHHC18, CST9L, SAP25, CSAD, ZNF92, CH507-9B2.9, ERCC5, C19orf38, RSPH10B2, RPS6KA1, PSD2, FBXO33, CXorf65, ZNF862, TRIM11, ZNF276, ENO3, CLK2,
ARHGAP27, SMCR8, C1DP4, NSUN5P2, TAFAZZIN, PCDHA1, TTC32, VPS9D1, DNHD1, ITGAM, RRAGC, OVOL1, STX10, KCTD2, HSPA1L, PHKG2, ALOXE3, TNRC6C, HSF2, KLHL15, ST20, SLC38A2, GPRC5D, ZNF763, RP11-361M10.3
